# oviprovector scale

Organism: Drosophila melanogaster
Source: FlyBase phenotype annotations (phenotypic class, or the anatomical structure affected)

Scale-like projection on the surface of the ventral oviprovector membrane (McQueen et al., 2022). These structures may act as ratchets to prevent bidirectional movement of an egg (McQueen et al., 2022).

Genes whose perturbation gives this phenotype (3):
- m (miniature): m<1> PMID:35902820
- sha (shavenoid): sha<MB03098> PMID:35902820
- tyn (trynity): tyn<EP1421> PMID:35902820

Identifier: FBbt:00052091
Synonyms: ovipositor scale
Parent terms: is a integumentary specialization; part of oviprovector
